hereditary spastic paraplegia 88
Rattus norvegicus, Alliance of Genome Resources disease annotations

A hereditary spastic paraplegia characterized by infantile or early childhood onset of lower limb spasticity that slowly progresses with variable severity that has material basis in heterozygous mutation in the KPNA3 gene on chromosome 13q14.2.

Identifier: DOID:0070457
Synonyms: autosomal dominant spastic paraplegia 88; SPG88
Parent terms: is a autosomal dominant disease; is a hereditary spastic paraplegia
Evidence codes: IEA electronic annotation

Associated genes (1):
- Kpna3 (karyopherin subunit alpha 3): implicated via orthology, IEA based on KPNA3 (Hsa)
